Organism: Homo sapiens
Source: Gene Ontology annotations
Aspect: cellular component
Evidence codes: IPI physical interaction

Genes annotated directly (2):
- CCS: part of, IPI PMID:30735496
- SOD1: part of, IPI PMID:30735496

GO term: superoxide dismutase copper chaperone complex
A protein complex which is capable of superoxide dismutase copper chaperone activity.
Identifier: GO:1902694
Parent terms: is a metallochaperone complex
